Disease: right atrial isomerism
Species: Xenopus tropicalis
Database: Alliance of Genome Resources disease annotations
Description: A visceral heterotaxy that is characterized by complete atrioventricular septal defect with a common atrium and univentricular AV connection, total anomalous pulmonary drainage, and transposition or malposition of the great arteries and that has material basis in homozygous mutation in the GDF1 gene on chromosome 19p12.
Identifier: DOID:0060856
Synonyms: Ivemark syndrome; right atrial isomerisms; right atrial isomerism with asplenia
Parent terms: is a visceral heterotaxy; is a autosomal recessive disease
Evidence codes: IEA electronic annotation

Associated genes (5):
- acvr2b (activin A receptor type 2B): implicated via orthology, IEA based on Acvr2b (Mmu)
- cripto.2 (EGF-CFC family member gene 2): implicated via orthology, IEA based on Cfc1 (Mmu)
- zic3 (Zic family member 3): implicated via orthology, IEA based on zic3 (Dre)
- gdf1 (growth differentiation factor 1): implicated via orthology, IEA based on GDF1 (Hsa)
- gdf3 (growth differentiation factor 3): implicated via orthology, IEA based on GDF1 (Hsa)
